SPHERICAL EQUIVALENT OR MYOPIA (AGE OF DIAGNOSIS)
Homo sapiens, Enrichr library GWAS Catalog 2025

Set type: genes mapped to variants associated with a trait
Resource: https://www.ebi.ac.uk/gwas

Genes (150):
ADAMTSL1, AKAP6, ALKAL1, ALKAL2, AMOTL2, ANTXR2, AP5B1, APH1B, API5, ARID2, ARL14EP, B4GALNT2, BICC1, BIN3, BMP2, BMP3, BMP4, C2CD5, C4BPA, CA8, CACNA1D, CAGE1, CAMKMT, CCL4, CCZ1B,
CD34, CD55, CDRT15, CFAP299, CLU, COL10A1, COL6A1, CYP26A1, DLG2, DNAJB12, DPP6, DRD1, DSCAML1, DYNLRB2, EFEMP1, EGR3, FBN1, FLT1, FNDC3B, FRMPD2, FSHB, GALNT15, GATAD2A, GJD2, GNB3,
GOLGA8B, GPC5, GPC6, GPD2, GRIA4, GRIK1, GRIN2B, GRM3, HAT1, HIVEP3, KAZALD1, KCNA4, KCNJ2, KCNJ5, KCNMA1, KCNQ5, KCTD15, KIRREL1, L3MBTL3, LAMA2, LRFN5, LRIT1, LRIT2, LRMDA, LRRC4C,
LSM14A, LYPLAL1, MAF, MED1, MEI1, METAP1D, METTL15, MEX3B, MPPED2, MVB12B, MYCN, MYO1D, MYO5B, MYOF, NCOA2, NDUFB1, NOG, NPAS3, NRIP1, NTM, PBX1, PCBP3, PCCA, PDE11A, PDE3A,
PLD5, PNPT1, POLR2A, PRSS56, PTPRR, PZP, RALY, RASGEF1B, RASGRF1, RBFOX1, RCBTB1, RD3L, RDH5, RNASEH2C, RNLS, RORB, SCAND3, SEMA3D, SEPTIN4, SETMAR, SH3GL2, SHISA6, SIX3, SLC14A2, SNTB1,
SSR1, ST18, ST8SIA1, SYN3, TBC1D3B, TCF7L2, TFAP2B, TFAP2D, TGFBR1, THRB, TJP2, TMC3, TMEM18, TMEM98, TNFSF12, TRAM1, TSPAN10, TTC8, USP25, VIPR2, ZBTB38, ZEB2, ZIC2, ZMAT4, ZNF366
